Organism: Homo sapiens
Source: Harmonizome dataset Reactome Pathways 2014
Set type: pathway

Genes (78):
- ACSS1 (acyl-CoA synthetase short chain family member 1)
- ACSS2 (acyl-CoA synthetase short chain family member 2)
- ADH1A (alcohol dehydrogenase 1A (class I), alpha polypeptide)
- ADH1B (alcohol dehydrogenase 1B (class I), beta polypeptide)
- ADH1C (alcohol dehydrogenase 1C (class I), gamma polypeptide)
- ADH4 (alcohol dehydrogenase 4 (class II), pi polypeptide)
- ADH6 (alcohol dehydrogenase 6 (class V))
- ADH7 (alcohol dehydrogenase 7 (class IV), mu or sigma polypeptide)
- ALDH1A1 (aldehyde dehydrogenase 1 family member A1)
- ALDH2 (aldehyde dehydrogenase 2 family member)
- CYP11A1 (cytochrome P450 family 11 subfamily A member 1)
- CYP11B1 (cytochrome P450 family 11 subfamily B member 1)
- CYP11B2 (cytochrome P450 family 11 subfamily B member 2)
- CYP17A1 (cytochrome P450 family 17 subfamily A member 1)
- CYP19A1 (cytochrome P450 family 19 subfamily A member 1)
- CYP1A1 (cytochrome P450 family 1 subfamily A member 1)
- CYP1A2 (cytochrome P450 family 1 subfamily A member 2)
- CYP1B1 (cytochrome P450 family 1 subfamily B member 1)
- CYP21A2 (cytochrome P450 family 21 subfamily A member 2)
- CYP24A1 (cytochrome P450 family 24 subfamily A member 1)
- CYP26A1 (cytochrome P450 family 26 subfamily A member 1)
- CYP26B1 (cytochrome P450 family 26 subfamily B member 1)
- CYP26C1 (cytochrome P450 family 26 subfamily C member 1)
- CYP27A1 (cytochrome P450 family 27 subfamily A member 1)
- CYP27B1 (cytochrome P450 family 27 subfamily B member 1)
- CYP2A13 (cytochrome P450 family 2 subfamily A member 13)
- CYP2A6 (cytochrome P450 family 2 subfamily A member 6)
- CYP2A7 (cytochrome P450 family 2 subfamily A member 7)
- CYP2B6 (cytochrome P450 family 2 subfamily B member 6)
- CYP2C18 (cytochrome P450 family 2 subfamily C member 18)
- CYP2C19 (cytochrome P450 family 2 subfamily C member 19)
- CYP2C8 (cytochrome P450 family 2 subfamily C member 8)
- CYP2C9 (cytochrome P450 family 2 subfamily C member 9)
- CYP2D6 (cytochrome P450 family 2 subfamily D member 6 (gene/pseudogene))
- CYP2E1 (cytochrome P450 family 2 subfamily E member 1)
- CYP2F1 (cytochrome P450 family 2 subfamily F member 1)
- CYP2J2 (cytochrome P450 family 2 subfamily J member 2)
- CYP2R1 (cytochrome P450 family 2 subfamily R member 1)
- CYP2S1 (cytochrome P450 family 2 subfamily S member 1)
- CYP2U1 (cytochrome P450 family 2 subfamily U member 1)
- CYP2W1 (cytochrome P450 family 2 subfamily W member 1)
- CYP39A1 (cytochrome P450 family 39 subfamily A member 1)
- CYP3A4 (cytochrome P450 family 3 subfamily A member 4)
- CYP3A43 (cytochrome P450 family 3 subfamily A member 43)
- CYP3A5 (cytochrome P450 family 3 subfamily A member 5)
- CYP3A7 (cytochrome P450 family 3 subfamily A member 7)
- CYP46A1 (cytochrome P450 family 46 subfamily A member 1)
- CYP4A11 (cytochrome P450 family 4 subfamily A member 11)
- CYP4A22 (cytochrome P450 family 4 subfamily A member 22)
- CYP4B1 (cytochrome P450 family 4 subfamily B member 1)
- CYP4F11 (cytochrome P450 family 4 subfamily F member 11)
- CYP4F12 (cytochrome P450 family 4 subfamily F member 12)
- CYP4F2 (cytochrome P450 family 4 subfamily F member 2)
- CYP4F22 (cytochrome P450 family 4 subfamily F member 22)
- CYP4F3 (cytochrome P450 family 4 subfamily F member 3)
- CYP4F8 (cytochrome P450 family 4 subfamily F member 8)
- CYP51A1 (cytochrome P450 family 51 subfamily A member 1)
- CYP7A1 (cytochrome P450 family 7 subfamily A member 1)
- CYP7B1 (cytochrome P450 family 7 subfamily B member 1)
- CYP8B1 (cytochrome P450 family 8 subfamily B member 1)
- FDX1 (ferredoxin 1)
- FDX2 (ferredoxin 2)
- FDXR (ferredoxin reductase)
- FMO1 (flavin containing dimethylaniline monoxygenase 1)
- FMO2 (flavin containing dimethylaniline monoxygenase 2)
- FMO3 (flavin containing dimethylaniline monoxygenase 3)
- MAOA (monoamine oxidase A)
- MAOB (monoamine oxidase B)
- NCOA1 (nuclear receptor coactivator 1)
- NCOA2 (nuclear receptor coactivator 2)
- NR1H4 (nuclear receptor subfamily 1 group H member 4)
- PAOX (polyamine oxidase)
- POMC (proopiomelanocortin)
- PTGIS (prostaglandin I2 synthase)
- PTGS1 (prostaglandin-endoperoxide synthase 1)
- RXRA (retinoid X receptor alpha)
- SMOX (spermine oxidase)
- TBXAS1 (thromboxane A synthase 1)

Gene list: Defective MAOA causes Brunner syndrome (BRUNS)
